# basal plasma membrane

Organism: Homo sapiens
Source: Harmonizome dataset COMPARTMENTS Curated Protein Localization Evidence Scores
Set type: cellular component
Association: protein-cellular component associations by integrating evidence from manual literature curation
Measurement: association by literature curation

The region of the plasma membrane located at the basal end of the cell. Often used in reference to animal polarized epithelial membranes, where the basal membrane is the part attached to the extracellular matrix, or in plant cells, where the basal membrane is defined with respect to the zygotic axis. (Gene Ontology, GO_0009925)

Genes (28):
- KCNQ4 (potassium voltage-gated channel subfamily Q member 4)
- AQP1 (aquaporin 1 (Colton blood group))
- CLCA2 (chloride channel accessory 2)
- C5AR2 (complement C5a receptor 2)
- MUC20 (mucin 20, cell surface associated)
- MET (MET proto-oncogene, receptor tyrosine kinase)
- LDLRAP1 (low density lipoprotein receptor adaptor protein 1)
- ERBIN (erbb2 interacting protein)
- DST (dystonin)
- TEK (TEK receptor tyrosine kinase)
- TF (transferrin)
- OSCP1 (organic solute carrier partner 1)
- MYO1C (myosin IC)
- TACSTD2 (tumor associated calcium signal transducer 2)
- SHROOM4 (shroom family member 4)
- CD34 (CD34 molecule)
- PKD2 (polycystin 2, transient receptor potential cation channel)
- ITGA6 (integrin subunit alpha 6)
- BMPR2 (bone morphogenetic protein receptor type 2)
- SLC23A2 (solute carrier family 23 member 2)
- ITGB4 (integrin subunit beta 4)
- P2RY12 (purinergic receptor P2Y12)
- AQP5 (aquaporin 5)
- CLDN4 (claudin 4)
- SLC23A1 (solute carrier family 23 member 1)
- SLC27A5 (solute carrier family 27 member 5)
- MYO1A (myosin IA)
- ITGA9 (integrin subunit alpha 9)
